Organism: Homo sapiens
Source: ChEA3, Enrichr query co-occurrence library
Content: the 300 genes that most often appear with the factor in gene lists submitted for enrichment analysis

Co-occurring genes (298):
PXDN, PTP4A3, NFIB, NCOA3, IGFBP5, NFIA, DLEC1, EGR1, TGFB2, EPHA4, TINAGL1, MEIS2, FOS, CADM1, JUN, ZEB2, ZFHX3, NR2F2, ESRRG, NELL2, MAFB, NAV2, SEMA6A, ZBTB16, RUNX1T1,
SOX9, NTRK2, HHAT, BHLHE40, NR4A2, BTG2, SERPINB8, ZBTB20, HOOK1, ETV1, ROBO1, THBS1, ATF3, PPARGC1A, FN1, PLXNA2, LPAR1, CCN1, CACNA1A, FZD9, SOX6, CXCL10, DUSP6, EBF1, DDR2,
CHD7, CXCL12, RORA, AURKB, DACH1, TCF7L2, KIF26B, MRTFA, NCAM1, NRP1, KIT, SOX11, CDH2, MAF, EFNA5, SFRP1, LRIG1, ENPP2, PBX1, MEF2C, ETS1, ID2, CELSR1, SGK1, RGS16,
SATB1, TEAD1, RELN, MEIS1, MAP1B, MECOM, SOX4, CADPS2, NRCAM, KLF4, FGFR2, NR5A2, FOXP1, LIFR, PLPP3, ATP1B1, ABCA1, NEBL, SOX5, CDKN1A, VCAN, ERBB4, CXCR4, SEMA6D, TSHZ2,
RUNX1, GFRA1, CHD6, CCND2, CCND1, ADAMTS1, SORBS1, RGS2, PIK3R1, ST18, PDZRN3, ARID5B, DDIT4, IGFBP3, CDH19, CXXC1, HOOK2, CCN2, ONECUT2, CTDSP2, ANK2, SORBS2, DUSP4, KCTD12, NPPC,
KLF6, DPYSL3, DPYSL2, MTSS1, BCL11B, PTPRD, FAT4, AUTS2, FOSL2, EGR2, SULF2, EPHA7, CDH11, SYT1, IQGAP2, ID4, SLIT2, EFNB2, PCDH9, DST, SOX2, FGFR1, EGFR, GADD45G, IRS1,
LEF1, SGK3, CELF2, TNC, PCDHB16, ANK1, FLRT2, ALCAM, PIGU, WNT5A, BCL6, CD44, PRDM16, TENM4, SALL1, PLXNA4, TNS3, TNS1, INSM1, PTGS2, ZFP36L1, BMP2, VSIG2, TRAF3, KCNMA1,
TIMP3, BCL11A, NFASC, PRKCSH, LIMCH1, IGF1, ATP8A1, NCALD, ROBO2, ITM2C, PLPPR3, SLC4A4, IRS2, IGFBP2, TRIM2, COL4A1, SLIT1, ADGRL2, BACH2, PCDH7, ANK3, EPAS1, NPNT, SELENOP, GDF15,
TXNIP, EBF3, NDRG1, SH3PXD2A, SATB2, COL5A1, FBN1, ID3, SYNE1, METAP2, DDC, FRMD4B, PCDH17, SULF1, CHN2, TRPS1, SETBP1, IGF1R, LGALS12, TGFBR3, UNC5B, FBXO32, NAV1, CAMK2N1, NR2F1,
GATD3, RND3, PAX6, FST, CLU, ZFHX4, NR3C2, FMO4, CDKN1C, SIPA1L2, PDK4, SLC8A1, ARL4C, JAG1, DSP, SMIM29, ITGB8, FOXO1, NR4A3, NFIX, LMO7, LPL, RHOU, NBEA, GSN,
PLCB1, SEMA3A, EFNA2, TBX3, EPHB1, ARID4A, LGALSL, CLMN, PDGFRA, IGF2, AKAP12, PHLDA1, SEMA5A, GATM, BMP7, CREB5, EDIL3, SORL1, EDNRB, EPHA3, IGFBP4, FOXA2, PARM1, TGFBR2, ZFPM2,
LGR5, SCG2, SMAD3, PDPK1, SERPINE2, TNIK, COL1A2, THBS2, PMEPA1, CASZ1, CITED2, ETS2, NRXN1, NCKAP5, PLXNC1, PLAGL1, PCDH1, SOCS2, HDAC9, KLF7, BDNF, PRNP, GLIS3

Transcription factor: PROX1 (prospero homeobox 1)
